microRNA set: GO0007016 cytoskeletal anchoring at plasma membrane
Species: Mus musculus
Database: miEAA, miRWalk GO mature

microRNAs (7):
mmu-miR-124-3p, mmu-miR-190a-5p, mmu-miR-200a-3p, mmu-miR-223-3p, mmu-miR-30e-5p, mmu-miR-324-3p, mmu-miR-9-5p
